PHYKPL
Homo sapiens, miEAA, miRTarBase mature

microRNAs (19):
- hsa-miR-3132
- hsa-miR-7110-5p
- hsa-miR-4779
- hsa-miR-1258
- hsa-miR-6732-5p
- hsa-miR-6752-5p
- hsa-miR-6756-5p
- hsa-miR-4266
- hsa-miR-6769a-5p
- hsa-miR-765
- hsa-miR-1229-5p
- hsa-miR-6766-5p
- hsa-miR-4651
- hsa-miR-197-5p
- hsa-miR-4695-5p
- hsa-miR-6842-5p
- hsa-miR-1179
- hsa-miR-608
- hsa-miR-6769b-5p
